nephrogenic interstitium
Mus musculus, Alliance of Genome Resources curated wild-type expression

Identifier: EMAPA:17953
Parent terms: part of metanephros; part of nephrogenic zone; part of renal interstitium
Aspect: anatomical structure

Genes expressed here (152):
- 6720477C19Rik: (TS21, RNA in situ)
- Adamts5: (TS23, RNA in situ)
- Adcy3: (TS22, immunohistochemistry) PMID:28122017; (TS21, immunohistochemistry) PMID:28122017; 2 more
- Aff3: (TS23, RNA in situ); (TS21, RNA in situ)
- Aldh1a2: (TS21, RNA in situ)
- Aldh7a1: (TS26, RNA in situ)
- Alx1: (TS23, RNA in situ)
- Amph: (TS26, RNA in situ)
- Ano1: (TS23, RNA in situ)
- Arl2bp: (TS20, RNA in situ)
- Arpc1b: (TS21, RNA in situ)
- Baz2a: (TS23, RNA in situ)
- Bcl6b (B cell CLL/lymphoma 6, member B): (TS23, RNA in situ)
- C1qbp: (TS23, RNA in situ)
- C1qtnf3: (TS23, RNA in situ); (TS23, RNA in situ) PMID:19000842
- Ccdc86: (TS23, RNA in situ)
- Cd200: (TS23, RNA in situ)
- Cdh11: (TS20, RNA in situ); (TS21, RNA in situ)
- Cdh4: (TS23, RNA in situ)
- CJ186046Rik: (TS23, RNA in situ)
- Cnbp: (TS20, RNA in situ)
- Col15a1: (TS27, immunohistochemistry) PMID:11827796
- Col16a1: (TS23, RNA in situ)
- Col23a1: (TS23, RNA in situ)
- Col3a1: (TS23, RNA in situ); (TS21, RNA in situ)
- Col4a3: (TS23, RNA in situ)
- Col5a2: (TS23, RNA in situ)
- Col6a3 (collagen, type VI, alpha 3): (TS23, RNA in situ)
- Col9a1 (collagen, type IX, alpha 1): (TS23, RNA in situ)
- Csnk1a1: (TS26, RNA in situ)
- Csrp1: (TS23, RNA in situ)
- Ctxn3: (TS21, RNA in situ)
- Cyp4a10: (TS23, RNA in situ)
- Dact1: (TS23, RNA in situ)
- Dcx (doublecortin): (TS21, RNA in situ)
- Ddx21: (TS20, RNA in situ)
- Dkk1: (TS21, RNA in situ); (TS23, RNA in situ)
- Dnm3os: (TS23, RNA in situ)
- Dnmt1: (TS23, RNA in situ) PMID:30518531
- Dpf3: (TS23, RNA in situ)
- Dusp6: (TS23, RNA in situ)
- Dzip1: (TS23, RNA in situ); (TS21, RNA in situ)
- Edaradd: (TS23, RNA in situ)
- Egr1: (TS23, RNA in situ)
- Elavl1: (TS23, RNA in situ)
- Emilin1: (TS23, RNA in situ)
- Etv4: (TS23, RNA in situ)
- Eya1: (TS27, RNA in situ); (TS23, RNA in situ); 1 more
- Eya4: (TS23, RNA in situ)
- Fgf20: (TS23, RNA in situ)
- Fgfr1: (TS26, RNA in situ)
- Fhl2: (TS23, RNA in situ)
- Foxa1: (TS23, RNA in situ)
- Foxd1: (TS23, RNA in situ); (TS27, RNA in situ)
- Foxp2: (TS21, RNA in situ)
- Fyttd1: (TS20, RNA in situ)
- Gart (phosphoribosylglycinamide formyltransferase): (TS26, RNA in situ)
- Gas1: (TS26, RNA in situ)
- Gja1: (TS23, RNA in situ)
- Gm3134: (TS23, RNA in situ)
- Gopc: (TS21, RNA in situ)
- Gpc3 (glypican 3): (TS23, RNA in situ)
- Gpx3: (TS24, RNA in situ) PMID:9508085
- Grhl1: (TS21, RNA in situ)
- Gria4: (TS21, RNA in situ); (TS23, RNA in situ)
- Gulp1: (TS23, RNA in situ); (TS21, RNA in situ)
- Hand1: (TS23, RNA in situ)
- Hapln1: (TS23, RNA in situ)
- Hoxa10: (TS23, RNA in situ); (TS20, RNA in situ)
- Hoxa11: (TS23, RNA in situ)
- Hoxc8: (TS23, RNA in situ)
- Id1: (TS23, RNA in situ)
- Id2 (inhibitor of DNA binding 2): (TS23, RNA in situ)
- Id3: (TS23, RNA in situ); (TS26, RNA in situ)
- Igfbp2: (TS21, RNA in situ)
- Iqgap1 (IQ motif containing GTPase activating protein 1): (TS23, RNA in situ) PMID:19000842
- Itga9: (TS21, RNA in situ)
- Khsrp (KH-type splicing regulatory protein): (TS23, RNA in situ)
- Kif5c: (TS21, RNA in situ)
- Klhl4 (kelch-like 4): (TS21, RNA in situ)
- Kmt2e (lysine (K)-specific methyltransferase 2E): (TS23, RNA in situ)
- Lgals1: (TS23, RNA in situ); (TS21, RNA in situ)
- Lix1l: (TS23, RNA in situ)
- Lrp2: (TS23, immunohistochemistry)
- Ltbp1: (TS23, RNA in situ)
- Mdm2: (TS22, immunohistochemistry) PMID:24440154
- Me2: (TS23, RNA in situ)
- Meg3: (TS21, RNA in situ)
- Meis1: (TS23, RNA in situ)
- Mfap2: (TS23, RNA in situ)
- Mfap4: (TS20, RNA in situ); (TS23, RNA in situ)
- Mmrn1: (TS23, RNA in situ)
- Mtap: (TS20, RNA in situ)
- Mtch2: (TS20, RNA in situ)
- Mtmr7: (TS23, RNA in situ)
- Myc: (TS23, RNA in situ)
- Myl9: (TS23, RNA in situ); (TS21, RNA in situ)
- Nampt: (TS23, RNA in situ)
- Npr3: (TS23, RNA in situ)
- Npy2r: (TS23, RNA in situ)
- Nr2f2: (TS21, RNA in situ); (TS23, RNA in situ)
- Nuak1: (TS26, RNA in situ)
- Olfml3: (TS23, RNA in situ); (TS21, RNA in situ)
- Paics: (TS20, RNA in situ)
- Pdgfra: (TS23, RNA in situ); (TS21, RNA in situ)
- Peg3: (TS23, RNA in situ)
- Pgam1: (TS20, RNA in situ)
- Pgf: (TS23, RNA in situ)
- Phf19: (TS27, RNA in situ)
- Pid1: (TS21, RNA in situ); (TS23, RNA in situ)
- Pja1: (TS20, RNA in situ)
- Plekha5 (pleckstrin homology domain containing A5): (TS26, RNA in situ)
- Poldip2 (polymerase (DNA-directed), delta interacting protein 2): (TS20, RNA in situ)
- Prickle2: (TS23, RNA in situ); (TS21, RNA in situ)
- Psd2: (TS21, RNA in situ)
- Psme3: (TS21, RNA in situ)
- Ptch1: (TS23, RNA in situ); (TS27, RNA in situ)
- Ptn: (TS23, RNA in situ)
- Ptpro: (TS23, RNA in situ)
- Rarres2: (TS23, RNA in situ)
- Rassf2: (TS23, RNA in situ); (TS23, RNA in situ) PMID:19000842
- Rbpjl: (TS23, RNA in situ)
- Reck: (TS21, RNA in situ)
- Reln: (TS23, RNA in situ)
- Rem1: (TS23, RNA in situ)
- Rnpc3 (RNA-binding region (RNP1, RRM) containing 3): (TS23, RNA in situ)
- S1pr3 (sphingosine-1-phosphate receptor 3): (TS21, RNA in situ); (TS23, RNA in situ)
- Sall1 (spalt like transcription factor 1): (TS23, RNA in situ)
- Sdhd: (TS26, RNA in situ)
- Sgcg: (TS23, RNA in situ); (TS23, RNA in situ) PMID:19000842
- Sh3bgrl: (TS20, RNA in situ)
- Six2: (TS23, RNA in situ)
- Slit2: (TS22, RNA in situ) PMID:10349621; (TS26, RNA in situ) PMID:10349621
- Smoc2: (TS21, RNA in situ)
- Snai2: (TS23, RNA in situ)
- Sncaip: (TS23, RNA in situ)
- Sox18 (SRY (sex determining region Y)-box 18): (TS23, RNA in situ)
- Sox7: (TS23, RNA in situ)
- Sparc: (TS23, RNA in situ)
- Stard4: (TS23, RNA in situ)
- Stc1: (TS20, RNA in situ) PMID:11146507; (TS21, RNA in situ); 3 more
- Svopl: (TS23, RNA in situ)
- Tbc1d8: (TS26, RNA in situ)
- Tcf21: (TS21, RNA in situ) PMID:9545521; (TS23, RNA in situ)
- Tes: (TS23, RNA in situ)
- Tgfb1i1: (TS23, RNA in situ)
- Tgfbi: (TS23, RNA in situ); (TS21, RNA in situ)
- Tpm2: (TS23, RNA in situ)
- Vasn (vasorin): (TS28, RNA in situ) PMID:15247411
- Vcan: (TS23, RNA in situ)
- Wt1: (TS26, RNA in situ) PMID:8382938; (TS23, immunohistochemistry) PMID:18618131; 6 more
- Zeb1 (zinc finger E-box binding homeobox 1): (TS23, RNA in situ)
